Organism: Homo sapiens
Source: ChEA3, Enrichr query co-occurrence library
Content: the 300 genes that most often appear with the factor in gene lists submitted for enrichment analysis

Co-occurring genes (297):
NCOA3, MEF2C, EGR1, NR3C1, PXDN, JUN, TCF7L2, MBNL1, PIK3R1, FOS, PDPK1, BHLHE40, FOXO3, ETS1, SMAD3, KLF4, FOXP1, POLR1G, HIF1A, RUNX1, STAT1, MYC, NFIA, SGK1, RORA,
PTEN, CDKN1A, AHNAK, KLF6, TRAF3, STAT3, DDR2, ARID5B, ATXN1, TGFBR2, ABCA1, NFIB, CPEB4, DLEC1, HHAT, PRNP, ZEB2, SERPINB8, ZFP36L1, NFAT5, CTNNB1, PDLIM5, FOXO1, BCL6, HOOK2,
DUSP6, WNK1, APP, CELF2, BMPR2, NRIP1, SPTBN1, NFE2L2, ATP2B1, IL6ST, CAMK2D, LPP, IGF1R, TXNIP, ZEB1, DST, CD44, CUX1, CTDSP2, VIM, SVIL, AKAP13, CREB1, FOSL2, DPYSL2,
JMJD1C, ZFHX3, NFKB1, PKN1, KMT2C, RB1, NRP1, VEGFA, ATF3, HOOK1, SKIL, DUSP12, LRRFIP1, TNS1, EFNA2, JUNB, HDAC9, PTP4A3, CREBBP, PRKCSH, TCF12, RBMS1, THBS1, SLC38A2, FNDC3B,
HIVEP2, PBX1, MACF1, IRF1, ROCK2, MYH9, SMARCA2, NCOR2, FN1, MARCKS, ATP1B1, PPP3CA, AHR, ZFP36L2, PIGU, BRIP1, MBNL2, MEF2D, RGS2, EP300, HIPK2, ASAP1, PRKCA, FLNB, SULF2,
RTN4, PICALM, EPAS1, TEAD1, KLF9, LRIG1, AURKB, CHD9, ETS2, CLIC4, SPAG9, ACTB, FGFR1, MYCBP2, RAPGEF2, TGFBR1, TPM1, CLTC, FYN, JAK1, HOOK3, CRIM1, ERBIN, NOTCH2, CCND1,
PRDM1, ZBTB20, CDK6, MAF, TRIO, KIF1B, PPP1R12A, IQGAP1, ITGB1, CADM1, PRKCE, ITM2C, GSN, OSBPL8, TGFBI, JARID2, HIPK3, GSK3B, IRS2, MED13L, TBL1XR1, MAP3K1, BTG2, NAV2, ZMIZ1,
ASPH, ADD3, PLPPR3, ITPR1, UTRN, ID2, SP3, CITED2, TNS3, VCAN, CD47, CALD1, ITGA6, ARHGAP5, DNPEP, FOXN3, MAFB, NCOR1, SOX4, CD36, DDIT4, PTK2, PDE4DIP, MAP1B, ATRX,
PHLDA1, MLF2, NR2F2, PLPP3, KLF3, NEDD9, NR4A2, GNPDA1, CELSR1, SMAD4, PFKFB3, PLXDC2, EGFR, RREB1, ABLIM1, ANK3, PLEC, ALCAM, CEBPB, BCLAF1, BTG1, MYO5A, CTSB, TIMP3, ACTN1,
TNRC6B, PALLD, RPS6KA3, AFF1, AFF4, GAS7, NEDD4L, ZNF148, LIMCH1, HDAC4, OXR1, NR4A1, WSB1, RHOB, SP1, TLE4, TJP1, JAG1, ABHD2, ATP2B4, SYNE1, JAK2, LCOR, NEK7, BCL2,
HECA, GLUL, SORL1, TRPS1, TIMP2, MITF, NAMPT, CEBPD, SERPINE2, KLF13, LIMS1, NIPBL, RERE, MET, MYH10, ARID1B, SH3PXD2A, CAV1, LMO7, SLC8A1, MTUS1, CDK14, KLHL24, SORBS1, CCND2,
CHD2, MYO10, MAP4K4, ANXA2, TAOK1, NFIL3, LGALS3, NDRG1, RBPJ, DOCK4, ANXA1, NOTCH1, SH3GLB1, PITRM1, C1D, GDNF, MCL1, NFIX, MTSS1, DDX3X, ATP2A2, PDE4D

Transcription factor: MEF2A (myocyte enhancer factor 2A)
